DBTRG-05MG
Homo sapiens, Harmonizome dataset COSMIC Cell Line Gene CNV Profiles

Set type: cell line
Association: gene-cell line associations by copy number variation of gene across cell lines
Measurement: copy number variation by microarray

Low copy number (38):
- TSNAX (translin associated factor X)
- DISC1 (DISC1 scaffold protein)
- LINC00582 (long independently transcribed non-coding RNA 582)
- TSNAX-DISC1 (TSNAX-DISC1 readthrough (NMD candidate))
- DISC2 (disrupted in schizophrenia 2)
- CHRM3 (cholinergic receptor muscarinic 3)
- SLC35F3 (solute carrier family 35 member F3)
- SIPA1L2 (signal induced proliferation associated 1 like 2)
- MAP10 (microtubule associated protein 10)
- MAP3K21 (mitogen-activated protein kinase kinase kinase 21)
- MIR4427 (microRNA 4427)
- KCNK1 (potassium two pore domain channel subfamily K member 1)
- PHLDA1 (pleckstrin homology like domain family A member 1)
- NAP1L1 (nucleosome assembly protein 1 like 1)
- LOC100130331 (POTE ankyrin domain family, member F pseudogene)
- ZP4 (zona pellucida glycoprotein 4)
- PCNX2 (pecanex 2)
- NTPCR (nucleoside-triphosphatase, cancer-related)
- SHLD2P3 (shieldin complex subunit 2 pseudogene 3)
- FAM25C (family with sequence similarity 25 member C)
- HNRNPA1P33 (heterogeneous nuclear ribonucleoprotein A1 pseudogene 33)
- LINC00842 (long independently transcribed non-coding RNA 842)
- AGAP9 (ArfGAP with GTPase domain, ankyrin repeat and PH domain 9)
- BMS1P2 (BMS1 pseudogene 2)
- NPY4R (neuropeptide Y receptor Y4)
- DKFZp451B082 (uncharacterized LOC401282)
- CAHM (colon adenocarcinoma hypermethylated)
- QKI (QKI, KH domain containing RNA binding)
- PACRG-AS1 (PACRG antisense RNA 1)
- PACRG (parkin coregulated)
- GLUD1P2 (glutamate dehydrogenase 1 pseudogene 2)
- SYT15 (synaptotagmin 15)
- ANXA8 (annexin A8)
- GPRIN2 (G protein regulated inducer of neurite outgrowth 2)
- SHLD2P1 (shieldin complex subunit 2 pseudogene 1)
- PRKN (parkin RBR E3 ubiquitin protein ligase)
- TUSC1 (tumor suppressor candidate 1)
- ELAVL2 (ELAV like RNA binding protein 2)
